Gene list: steroid biosynthetic process (GO:0006694)
Species: Caenorhabditis elegans
Database: WormEnrichr library GO Biological Process AutoRIF
Set type: genes linked to the term through PubMed papers that mention both

Genes (10):
daf-16, eat-2, daf-9, chup-1, gst-4, daf-12, mev-1, sod-3, dhrs-4, skn-1
